amine transport (GO:0015837)
Homo sapiens, miEAA, GO Annotations indirect mature

microRNAs (42):
- hsa-miR-127-5p
- hsa-miR-1277-5p
- hsa-miR-1297
- hsa-miR-190a-3p
- hsa-miR-1911-3p
- hsa-miR-192-5p
- hsa-miR-215-5p
- hsa-miR-26a-5p
- hsa-miR-26b-5p
- hsa-miR-329-3p
- hsa-miR-335-5p
- hsa-miR-362-3p
- hsa-miR-3663-5p
- hsa-miR-371a-5p
- hsa-miR-371b-5p
- hsa-miR-372-5p
- hsa-miR-373-5p
- hsa-miR-3941
- hsa-miR-4421
- hsa-miR-4465
- hsa-miR-4643
- hsa-miR-466
- hsa-miR-4733-3p
- hsa-miR-4786-3p
- hsa-miR-4789-3p
- hsa-miR-4789-5p
- hsa-miR-5011-5p
- hsa-miR-5197-5p
- hsa-miR-5699-3p
- hsa-miR-603
- hsa-miR-6131
- hsa-miR-616-5p
- hsa-miR-6513-3p
- hsa-miR-6740-3p
- hsa-miR-6748-3p
- hsa-miR-676-5p
- hsa-miR-6790-3p
- hsa-miR-6821-3p
- hsa-miR-6843-3p
- hsa-miR-6848-3p
- hsa-miR-7843-3p
- hsa-miR-8485
